Transcription factor: LARP7 (La ribonucleoprotein 7, transcriptional regulator) (part 2 of 2)
Species: Homo sapiens
Database: TFLink, small- and large-scale evidence

Targets, continued:
MOB1B, MOB2, MOB3A, MOB3C, MOB4, MOCS1, MOCS2, MOGAT1, MOK, MON1A, MON1B, MON2, MORC1, MORC2, MORF4L1, MORN1, MORN4, MORN5, MOV10L1, MPHOSPH8, MPI, MPIG6B, MPLKIP, MPO, MPP3,
MPRIP, MPV17L, MPZL1, MRAP, MRC2, MRGPRE, MRM2, MRM3, MROH1, MROH6, MROH8, MRPL11, MRPL14, MRPL15, MRPL18, MRPL2, MRPL21, MRPL34, MRPL36, MRPL37, MRPL4, MRPL40, MRPL46, MRPL54, MRPL58,
MRPL9, MRPS11, MRPS16, MRPS27, MRPS30, MRPS35, MRPS5, MRPS6, MRPS7, MRPS9, MRRF, MRS2, MRTFA, MS4A13, MSH3, MSH5, MSI1, MSI2, MSL2, MSL3, MSLNL, MSMP, MSRA, MST1, MT1A,
MT1E, MT1G, MT1H, MT1M, MT2A, MT3, MTA1, MTA2, MTAP, MTCH1, MTCL1, MTERF3, MTERF4, MTG2, MTHFD2L, MTHFSD, MTIF3, MTMR2, MTMR4, MTMR9, MTNAP1, MTNR1A, MTR, MTRR, MTSS1,
MTURN, MTUS1, MTX2, MUC12, MUC4, MUS81, MUTYH, MVB12B, MVD, MVK, MVP, MX1, MX2, MXD1, MXD4, MXI1, MXRA8, MYADM, MYBBP1A, MYBL2, MYBPHL, MYCBP, MYCBP2, MYCBPAP, MYCN,
MYD88, MYG1, MYH11, MYH14, MYH7B, MYH9, MYL12A, MYLK, MYLK2, MYMK, MYNN, MYO10, MYO15A, MYO15B, MYO18A, MYO18B, MYO19, MYO1B, MYO1C, MYO1E, MYO1F, MYO5A, MYO6, MYO7A, MYO9B,
MYOCD, MYOM3, MYOZ3, MYRF, MYT1L, MYZAP, MZB1, MZF1, MZT2A, MZT2B, N4BP2, N4BP2L2, NAA15, NAA20, NAA30, NAA35, NAA38, NAA60, NAALAD2, NAALADL1, NAB1, NAB2, NABP2, NACA, NACA2,
NADK, NADSYN1, NAE1, NAIF1, NALCN, NANP, NAPA, NAPEPLD, NAPG, NARF, NAT9, NAV1, NAV2, NBEAL1, NBEAL2, NBL1, NBPF1, NBPF11, NBPF3, NCAN, NCAPD3, NCAPG2, NCAPH, NCAPH2, NCBP1,
NCBP3, NCF4, NCK2, NCKAP5L, NCKIPSD, NCLN, NCMAP, NCOA1, NCOA2, NCOA7, NCOR2, NDE1, NDEL1, NDFIP2, NDRG1, NDRG2, NDRG4, NDST2, NDST3, NDUFA11, NDUFA2, NDUFA3, NDUFA6, NDUFAB1, NDUFAF4,
NDUFAF5, NDUFAF6, NDUFAF8, NDUFB1, NDUFB11, NDUFB9, NDUFC1, NDUFS1, NDUFS2, NDUFS3, NDUFS7, NDUFS8, NDUFV2, NEBL, NECAB1, NECAB2, NECAB3, NECTIN1, NECTIN2, NEDD1, NEFM, NEGR1, NEIL1, NEIL2, NEK10,
NEK11, NEK2, NEK4, NEK5, NEK6, NEK7, NEK8, NEK9, NELFA, NELFCD, NELFE, NELL2, NEO1, NET1, NEU2, NEU4, NEURL2, NEURL4, NEUROD1, NEUROD2, NEUROG3, NF1, NF2, NFASC, NFATC1,
NFE2, NFE2L1, NFE2L2, NFE2L3, NFIB, NFIC, NFIX, NFKB1, NFKB2, NFKBIA, NFKBIB, NFKBID, NFKBIZ, NFRKB, NFS1, NFU1, NFYB, NGEF, NGF, NGRN, NHERF1, NHERF2, NHLRC3, NHP2, NHSL1,
NHSL3, NIBAN3, NID1, NIN, NINJ1, NINL, NIPA2, NIPAL1, NIPAL2, NIPAL4, NIPBL, NIPSNAP1, NISCH, NIT2, NKAIN2, NKAIN3, NKAIN4, NKAPL, NKD2, NKTR, NKX2-6, NKX2-8, NKX3-1, NKX6-3, NLE1,
NLGN1, NLGN4X, NLK, NLRP14, NMD3, NME5, NME6, NME9, NMNAT2, NMNAT3, NMRAL1, NMRK1, NMRK2, NNAT, NNT, NOB1, NOD1, NOD2, NOG, NOL10, NOL11, NOL4, NOM1, NOP2, NOP53,
NOS1AP, NOS3, NOTCH3, NOTCH4, NOVA2, NOX4, NPAS2, NPAS4, NPBWR2, NPC1, NPFFR1, NPHP1, NPHP3, NPHP4, NPHS1, NPHS2, NPL, NPLOC4, NPM3, NPR1, NPR3, NPRL3, NPTX1, NPTX2, NPW,
NPY, NPY1R, NPY2R, NPY5R, NR1H2, NR1H3, NR1I2, NR2F2, NR3C1, NR3C2, NR4A1, NR4A3, NR5A1, NR5A2, NRAS, NRBP1, NRBP2, NRG1, NRGN, NRM, NRN1, NRN1L, NRP1, NRP2, NRSN1,
NRXN1, NRXN2, NSA2, NSD1, NSD2, NSD3, NSG1, NSL1, NSMAF, NSMCE2, NSMF, NSUN2, NSUN6, NT5C, NT5C3B, NT5DC1, NT5DC2, NT5DC3, NT5E, NT5M, NTAN1, NTF3, NTHL1, NTM, NTMT1,
NTN1, NTNG1, NTRK2, NUB1, NUBP2, NUBPL, NUCB2, NUCLEOLIN, NUDC, NUDCD1, NUDCD2, NUDCD3, NUDT1, NUDT10, NUDT16, NUDT17, NUDT18, NUDT2, NUDT6, NUF2, NUMA1, NUMB, NUMBL, NUP133, NUP153,
NUP160, NUP210L, NUP42, NUP58, NUP85, NUP93, NUSAP1, NWD2, NXPE3, NXPH1, NXPH3, NXPH4, NXT1, NYAP1, OARD1, OAS3, OAZ1, OAZ2, OAZ3, OBSCN, OBSL1, OCC1, ODAD1, ODC1, ODF2,
ODR4, OGA, OGDHL, OGFOD2, OGFOD3, OGFR, OIP5, OLA1, OLFM2, OLFM3, OLFML2A, OMP, ONECUT2, OOEP, OPA1, OPA3, OPRL1, OPRM1, OPTN, ORC2, ORMDL3, OSBP2, OSBPL1A, OSBPL2, OSBPL5,
OSCP1, OSER1, OSGEP, OSGIN2, OSM, OSR2, OST4, OSTF1, OSTM1, OTOF, OTP, OTUB1, OTUD7B, OTX1, OVCH1, OVOL2, OVOL3, OXGR1, OXTR, P2RX2, P2RX4, P2RX5, P2RX6, P2RY2, P2RY6,
P2RY8, P3H3, P3H4, P3R3URF, P3R3URF-PIK3R3, P4HA3, P4HB, PAAF1, PABPC1, PABPC1L, PACRGL, PACS1, PACS2, PACSIN1, PACSIN2, PAEP, PAF1, PAFAH1B2, PAFAH1B3, PAH, PAIP1, PAIP2, PAK1, PAK3, PAK4,
PAK5, PAK6, PALLD, PALM, PALM2AKAP2, PALM3, PAM, PAM16, PAMR1, PAN3, PANK1, PANK2, PANK3, PANX1, PAOX, PAPLN, PAPOLB, PAQR3, PAQR9, PARD3B, PARK7, PARL, PARP10, PARP11, PARP16,
PARP6, PARP8, PARS2, PARVB, PARVG, PASK, PATJ, PATL1, PAWR, PAX2, PAX5, PAX6, PAX7, PAX9, PAXIP1, PBK, PBX1, PBX3, PBX4, PC, PCBP2, PCBP3, PCBP4, PCCB, PCDH1,
PCDH10, PCDH17, PCDH7, PCDH9, PCDHA1, PCDHA11, PCDHA12, PCDHA13, PCDHA2, PCDHB2, PCDHGA8, PCDHGB4, PCDHGC4, PCGF1, PCK2, PCNA, PCNP, PCNT, PCNX1, PCNX2, PCNX3, PCNX4, PCOLCE, PCP4, PCSK1,
PCSK1N, PCSK2, PCSK4, PCSK6, PCSK7, PCTP, PCYT1A, PCYT2, PDAP1, PDCD2, PDCD2L, PDCL2, PDCL3, PDE10A, PDE11A, PDE1B, PDE1C, PDE2A, PDE3A, PDE4A, PDE4B, PDE4C, PDE4D, PDE5A, PDE6B,
PDE6D, PDE8B, PDE9A, PDGFC, PDGFD, PDGFRA, PDGFRB, PDHA2, PDIA6, PDK2, PDK3, PDLIM5, PDLIM7, PDPN, PDRG1, PDSS1, PDSS2, PDXK, PDZD2, PDZD4, PDZD7, PDZD9, PDZK1IP1, PEAR1, PEBP4,
PECR, PEDS1, PEDS1-UBE2V1, PEG10, PELI3, PELP1, PENK, PER1, PER3, PERP, PEX11G, PEX14, PEX19, PEX2, PEX26, PEX3, PEX5L, PFKFB2, PFKFB3, PFKFB4, PFKL, PFKP, PFN1, PFN2, PGAM5,
PGAP2, PGBD1, PGBD2, PGBD3, PGBD5, PGCKA1, PGF, PGLYRP1, PGM1, PGM2, PGM3, PGP, PGPEP1L, PGR, PGS1, PHACTR1, PHACTR2, PHACTR3, PHAF1, PHAX, PHC2, PHETA1, PHETA2, PHF1, PHF10,
PHF11, PHF12, PHF19, PHF20L1, PHF21A, PHF23, PHF3, PHIP, PHKA1, PHLDA3, PHLDB1, PHLDB2, PHLDB3, PHLPP2, PHOSPHO2, PHPT1, PHYHD1, PHYHIP, PHYKPL, PI16, PI4KA, PI4KB, PIAS2, PIAS3, PIBF1,
PICK1, PID1, PIDD1, PIERCE2, PIGG, PIGH, PIGL, PIGO, PIGR, PIGT, PIH1D1, PIK3AP1, PIK3C2A, PIK3CA, PIK3CD, PIK3R1, PIK3R2, PIK3R3, PIK3R5, PIN1, PINK1, PIP4P1, PIP4P2, PIP5K1B, PIP5K1C,
PIP5KL1, PITHD1, PITPNA, PITPNM1, PITPNM2, PITRM1, PITX1, PITX2, PITX3, PIWIL1, PIWIL2, PIWIL4, PKD1, PKD2L2, PKDCC, PKHD1L1, PKIA, PKIG, PKM, PKMYT1, PKN1, PKP1, PKP3, PKP4, PLA2G12A,
PLA2G12B, PLA2G4B, PLA2G4F, PLA2G6, PLA2G7, PLA2R1, PLAA, PLAAT5, PLAC9, PLAG1, PLAGL2, PLAUR, PLBD1, PLCB2, PLCB4, PLCD1, PLCG1, PLCG2, PLCXD2, PLD2, PLD3, PLEC, PLEK2, PLEKHA3, PLEKHA4,
PLEKHA6, PLEKHA7, PLEKHA8, PLEKHF2, PLEKHG2, PLEKHG3, PLEKHG4B, PLEKHG5, PLEKHH1, PLEKHM1, PLEKHN1, PLEKHO1, PLGRKT, PLIN1, PLIN3, PLOD1, PLPP3, PLPP5, PLPPR2, PLS1, PLSCR2, PLSCR4, PLXDC1, PLXDC2, PLXNA3,
PLXNA4, PLXNB1, PLXNC1, PLXND1, PMEL, PMEPA1, PML, PMM2, PMP22, PMPCA, PMS2, PNCK, PNKD, PNKP, PNLDC1, PNLIPRP2, PNMA3, PNMA8A, PNMT, PNO1, PNP, PNPLA6, PNPLA7, PNPLA8, PNPO,
PNPT1, PNRC2, POC1A, POC1B, PODN, PODNL1, PODXL, PODXL2, POFUT1, POFUT4, POGK, POGLUT1, POGLUT2, POLA2, POLD1, POLD3, POLD4, POLDIP2, POLE, POLE2, POLE4, POLG, POLG2, POLH, POLI,
POLL, POLM, POLR1A, POLR1B, POLR1C, POLR1D, POLR1E, POLR1G, POLR2C, POLR2E, POLR2F, POLR2H, POLR2I, POLR2M, POLR3F, POM121, POM121L2, POMGNT1, PON1, PON2, PON3, POP5, POPDC3, POTEG, POTEH,
POU2AF1, POU2F2, POU4F3, POU5F1, POU5F2, POU6F1, PPA1, PPAN, PPARA, PPARD, PPAT, PPCDC, PPEF1, PPFIA3, PPFIA4, PPHLN1, PPIB, PPIE, PPIL6, PPL, PPM1A, PPM1D, PPM1F, PPM1K, PPM1M,
PPM1N, PPP1R12A, PPP1R12C, PPP1R13B, PPP1R13L, PPP1R14A, PPP1R15B, PPP1R16B, PPP1R17, PPP1R18, PPP1R2, PPP1R2B, PPP1R35, PPP1R36, PPP1R37, PPP1R3A, PPP1R3B, PPP1R3C, PPP1R42, PPP1R7, PPP1R8, PPP1R9B, PPP2CA, PPP2R1B, PPP2R2A,
PPP2R5B, PPP2R5C, PPP2R5D, PPP3CC, PPP3R1, PPP3R2, PPP4R1, PPP4R2, PPP5C, PPP5D1P, PPP6R1, PPT2, PPY, PRAC2, PRAG1, PRCD, PRCP, PRDM10, PRDM14, PRDM15, PRDM16, PRDM2, PRDM8, PRDM9, PRDX1,
PRDX2, PRDX3, PRDX4, PRDX5, PRDX6, PRELID1, PRELID2, PRELID3A, PREP, PREPL, PREX1, PREX2, PRICKLE2, PRICKLE3, PRICKLE4, PRIMA1, PRIMPOL, PRKAA1, PRKAA2, PRKAB1, PRKACA, PRKAG2, PRKAG3, PRKAR1A, PRKAR1B,
PRKCA, PRKCD, PRKCG, PRKCSH, PRKCZ, PRKD2, PRKDC, PRKG1, PRKG2, PRKRIP1, PRMT1, PRMT2, PRMT7, PRMT8, PROC, PRODH2, PROK2, PROKR1, PROS1, PROSER1, PROSER2, PROX1, PRPF31, PRPF4, PRPF40B,
PRPH, PRPSAP1, PRPSAP2, PRR14, PRR14L, PRR15, PRR16, PRR22, PRR27, PRR29, PRR34, PRR36, PRR5L, PRRC2A, PRRC2B, PRRG4, PRRT1, PRRT4, PRSS23, PRSS3, PRSS35, PRSS36, PRSS50, PRSS51, PRSS8,
PRUNE2, PRXL2B, PSAP, PSCA, PSD, PSD2, PSD3, PSD4, PSEN1, PSEN2, PSMA4, PSMA7, PSMA8, PSMB4, PSMB8, PSMB9, PSMC2, PSMC5, PSMD1, PSMD11, PSMD12, PSMD14, PSMD2, PSMD4, PSMD5,
PSMD7, PSMD8, PSMD9, PSME1, PSME2, PSME3, PSME3IP1, PSMF1, PSMG1, PSMG2, PSMG4, PSORS1C1, PSRC1, PSTK, PSTPIP1, PTAFR, PTBP1, PTCD1, PTCD2, PTCH1, PTCH2, PTCHD1, PTDSS1, PTDSS2, PTGER1,
PTGER4, PTGES, PTGFR, PTGIS, PTGS1, PTGS2, PTH1R, PTH2R, PTHLH, PTK2B, PTK7, PTP4A2, PTP4A3, PTPA, PTPMT1, PTPN11, PTPN14, PTPN18, PTPN2, PTPN4, PTPN5, PTPN6, PTPN9, PTPRA, PTPRB,
PTPRD, PTPRE, PTPRF, PTPRH, PTPRN, PTPRN2, PTPRO, PTPRS, PTPRZ1, PTTG1, PTTG1IP, PUF60, PUM1, PURA, PUSL1, PVR, PWWP3A, PXDN, PXDNL, PXK, PXT1, PYCR1, PYCR3, PYGO2, PYM1,
QARS1, QDPR, QKI, QNG1, QPCTL, QPRT, QRFP, QRFPR, QRICH1, QSOX2, QTGAL, QTRT1, R3HCC1, R3HDM4, RAB11A, RAB11FIP3, RAB11FIP5, RAB15, RAB18, RAB27B, RAB32, RAB33B, RAB37, RAB3C, RAB3IL1,
RAB40B, RAB40C, RAB41, RAB6A, RAB6D, RAB7A, RABEP1, RABEP2, RABEPK, RABGGTA, RABIF, RABL2B, RAD17, RAD18, RAD21, RAD23B, RAD50, RAD51, RAD51B, RAD52, RAD9A, RAD9B, RAET1L, RAI1, RAI14,
RALA, RALGAPA2, RALGDS, RALGPS1, RALY, RALYL, RAMP2, RANBP10, RANBP9, RANGRF, RAP1GAP, RAP1GDS1, RAPGEF1, RAPGEF2, RAPGEF3, RAPGEF4, RAPGEF5, RAPGEFL1, RAPSN, RARA, RARB, RARG, RASA1, RASA3, RASAL1,
RASD1, RASD2, RASGEF1B, RASGRF2, RASGRP1, RASGRP2, RASL10B, RASL12, RASSF3, RASSF4, RASSF5, RASSF8, RAVER1, RAVER2, RAX, RAX2, RBBP8, RBBP9, RBCK1, RBFA, RBFOX1, RBFOX3, RBL2, RBM10, RBM11,
RBM15, RBM18, RBM20, RBM22, RBM42, RBM44, RBM48, RBM5, RBM6, RBM7, RBMS3, RBMXL2, RBP1, RBPJ, RBPJL, RBPMS, RBSN, RBX1, RC3H2, RCAN1, RCAN2, RCBTB1, RCC1, RCC2, RCE1,
RCHY1, RCL1, RCN1, RCN2, RCN3, RCOR2, RCOR3, RDH13, REC114, RECK, RECQL, RECQL5, REEP1, REEP5, REL, RELL2, RELN, REM1, REN, RER1, RERE, RERG, RESP18, RETREG3, REXO2,
REXO4, REXO5, RFC2, RFC4, RFC5, RFESD, RFLNA, RFPL2, RFPL3S, RFWD3, RFX1, RFX2, RFX3, RFX4, RFX6, RFX8, RGL1, RGL4, RGMA, RGMB, RGR, RGS12, RGS14, RGS17, RGS2,
RGS22, RGS3, RGS5, RGS6, RGS7, RGS8, RGS9, RGS9BP, RHBDD2, RHBDD3, RHBDF2, RHCE, RHEB, RHEBL1, RHOA, RHOBTB1, RHOBTB3, RIC3, RIC8A, RIIAD1, RILPL1, RIMKLB, RIMS1, RIMS2, RIMS3,
RIMS4, RINL, RINT1, RIOX2, RIPOR1, RIPOR3, RIT1, RITA1, RLIG1, RLN3, RMDN1, RMDN3, RMI1, RMND1, RMND5B, RMP64, RNASE4, RNASEH1, RNASEH2A, RNASEH2B, RNASEH2C, RNF10, RNF111, RNF123, RNF14,
RNF150, RNF157, RNF166, RNF168, RNF169, RNF17, RNF175, RNF180, RNF182, RNF187, RNF212, RNF213, RNF220, RNF225, RNF24, RNF31, RNF38, RNF4, RNF40, RNF6, RNFT1, RNGTT, RNH1, RNLS, RNMT,
RNPEP, RNPEPL1, RO60, ROBO2, ROBO3, ROBO4, ROGDI, ROM1, ROMO1, ROPN1L, RORB, RORC, RPA3, RPAP2, RPAP3, RPGRIP1, RPGRIP1L, RPL10A, RPL13A, RPL14, RPL17, RPL17-C18orf32, RPL18A, RPL22, RPL23A,
RPL26, RPL26L1, RPL27A, RPL3, RPL36AL, RPL3L, RPL5, RPL6, RPL7A, RPL8, RPLP1, RPLP2, RPN1, RPP21, RPP30, RPRD1B, RPS14, RPS15A, RPS17, RPS19, RPS19BP1, RPS20, RPS21, RPS23, RPS24,
RPS25, RPS27L, RPS29, RPS3, RPS6KA1, RPS6KA2, RPS6KA4, RPS6KB2, RPS6KC1, RPS6KL1, RPTOR, RPUSD1, RPUSD3, RPUSD4, RRAGA, RRAGD, RRAS2, RRM2, RRM2B, RRP15, RRP36, RRP7A, RRP8, RSAD1, RSAD2,
RSL1D1, RSL24D1, RSPH1, RSPH14, RSPO3, RSPRY1, RSRC1, RSRP1, RTEL1, RTF2, RTKN, RTKN2, RTL8B, RTL8C, RTN1, RTN2, RTN3, RTN4, RTN4R, RTN4RL2, RTP4, RTTN, RUBCN, RUBCNL, RUFY1,
RUNDC3A, RUNDC3B, RUNX1T1, RUNX3, RUSC1, RUSF1, RUVBL1, RUVBL2, RWDD2A, RXFP3, RXRG, RYBP, RYR1, RYR2, S100A11, S100A16, S100A6, S100B, S100Z, S1PR1, S1PR3, SACK1B, SACK1F, SACK1G, SAE1,
SAFB, SAFB2, SALL4, SAMD12, SAMD14, SAMD15, SAMD4A, SAMD4B, SAMM50, SAMTOR, SANBR, SAP130, SAP30, SAPCD1, SAR1B, SARAF, SARDH, SART1, SATB1, SAXO1, SAXO2, SAXO6, SAYSD1, SBF1, SBF2,
SBK2, SCAF8, SCAI, SCAMP2, SCAMP3, SCAMP4, SCAND3, SCAPER, SCARA3, SCARB2, SCARF1, SCARF2, SCCPDH, SCD, SCG3, SCG5, SCGB3A1, SCGN, SCHIP1, SCLT1, SCLY, SCMH1, SCN11A, SCN1B, SCN4A,
SCN5A, SCNN1A, SCO1, SCPEP1, SCRIB, SCRT1, SCTR, SCUBE3, SCYL1, SCYL2, SDC2, SDC4, SDF4, SDHAF2, SDHAF4, SDHC, SDHD, SDK1, SDK2, SDSL, SEC11C, SEC13, SEC14L1, SEC14L2, SEC14L5,
SEC16A, SEC22C, SEC23IP, SEC24A, SEC24B, SEC31A, SEC61A2, SEC61B, SEC63, SECTM1, SEL1L, SEL1L2, SEL1L3, SELENBP1, SELENOF, SELENON, SELENOW, SELPLG, SEMA3D, SEMA3F, SEMA3G, SEMA4A, SEMA4B, SEMA4D, SEMA4G,
SEMA6D, SENP2, SENP3, SENP6, SEPHS1, SEPSECS, SEPTIN1, SEPTIN2, SEPTIN3, SEPTIN5, SEPTIN8, SEPTIN9, SERAC1, SERHL2, SERPINA1, SERPINA10, SERPINA5, SERPINB1, SERPINB6, SERPINB9, SERPING1, SERTAD2, SERTAD3, SESN1, SESN3,
SET, SETBP1, SETD2, SETD9, SETDB2, SETMAR, SF1, SF3A1, SF3B2, SF3B5, SFI1, SFMBT1, SFR1, SFSWAP, SFT2D1, SFTA2, SFTA3, SFTPB, SFTPD, SFXN3, SFXN5, SGCA, SGCD, SGIP1, SGK1,
SGK3, SGMS1, SGMS2, SGO2, SGPL1, SGSH, SGSM2, SGSM3, SGTA, SH2B1, SH2D3C, SH2D4A, SH2D7, SH3BP1, SH3BP2, SH3BP4, SH3PXD2B, SH3RF2, SH3TC1, SH3YL1, SHANK1, SHANK2, SHANK3, SHARPIN, SHB,
SHC2, SHCBP1, SHCBP1L, SHE, SHF, SHFL, SHH, SHISA2, SHISA4, SHISA6, SHISAL2A, SHISAL2B, SHLD3, SHOC1, SHOC2, SHOX, SHOX2, SHQ1, SHROOM3, SIAH1, SIDT1, SIDT2, SIGIRR, SIGLEC10, SIGLEC11,
SIGLEC15, SIGLECL1, SIM1, SIM2, SIN3B, SINHCAF, SIPA1, SIPA1L3, SIRAL1, SIRAL2, SIRPA, SIRT2, SIRT3, SIRT5, SIRT6, SIRT7, SIX1, SIX2, SIX3, SKIC2, SKIC8, SKIDA1, SKIL, SKOR2, SKP1,
SLAIN1, SLAMF8, SLC10A7, SLC12A3, SLC12A4, SLC12A5, SLC12A6, SLC12A7, SLC12A9, SLC13A3, SLC15A1, SLC15A3, SLC15A4, SLC16A1, SLC16A11, SLC16A5, SLC16A7, SLC16A9, SLC17A3, SLC17A7, SLC17A8, SLC18B1, SLC19A1, SLC1A2, SLC1A5,
SLC1A6, SLC20A2, SLC22A11, SLC22A12, SLC22A16, SLC22A2, SLC22A23, SLC22A3, SLC22A31, SLC22A4, SLC22A5, SLC22A6, SLC22A8, SLC24A4, SLC25A12, SLC25A14, SLC25A17, SLC25A19, SLC25A2, SLC25A20, SLC25A21, SLC25A23, SLC25A25, SLC25A28, SLC25A31,
SLC25A32, SLC25A35, SLC25A36, SLC25A37, SLC25A4, SLC25A40, SLC25A43, SLC25A46, SLC25A48, SLC25A51, SLC25A52, SLC26A10P, SLC26A11, SLC26A5, SLC26A8, SLC27A1, SLC27A3, SLC29A2, SLC29A4, SLC2A11, SLC2A14, SLC2A4RG, SLC2A8, SLC30A1, SLC30A10,
SLC30A3, SLC30A5, SLC30A7, SLC30A8, SLC31A1, SLC33A1, SLC33A2, SLC35A3, SLC35A5, SLC35B1, SLC35B2, SLC35D2, SLC35E1, SLC35E2B, SLC35E3, SLC35F2, SLC35F5, SLC35G4, SLC35G5, SLC35H1, SLC36A1, SLC36A4, SLC37A1, SLC38A10, SLC38A11,
SLC38A12, SLC38A2, SLC38A4, SLC38A7, SLC38A8, SLC39A10, SLC39A12, SLC39A13, SLC39A14, SLC39A4, SLC39A9, SLC3A2, SLC40A1, SLC41A1, SLC41A3, SLC43A1, SLC43A3, SLC44A2, SLC44A3, SLC45A1, SLC45A3, SLC45A4, SLC46A1, SLC47A2, SLC48A1,
SLC4A11, SLC4A2, SLC4A3, SLC4A5, SLC4A8, SLC50A1, SLC51A, SLC52A1, SLC5A1, SLC5A2, SLC5A3, SLC61A1, SLC66A3, SLC67A1, SLC67A1-AS, SLC67A2, SLC68A1, SLC6A11, SLC6A15, SLC6A17, SLC6A20, SLC6A3, SLC6A8, SLC71A2, SLC7A1,
SLC7A5, SLC7A8, SLC7A9, SLC8A2, SLC8B1, SLC9A1, SLC9A2, SLC9A3, SLC9A6, SLC9A8, SLC9B1, SLC9B2, SLC9D1, SLCO2B1, SLCO4A1, SLCO4C1, SLCO5A1, SLCO6A1, SLF2, SLFN11, SLFN13, SLFN5, SLIRP, SLIT3, SLITRK3,
SLITRK5, SLTM, SLU7, SMAD1, SMAD3, SMAD5, SMAD6, SMAD7, SMAD9, SMAP1, SMAP2, SMARCA2, SMARCA4, SMARCAD1, SMARCD1, SMARCD2, SMARCD3, SMARCE1, SMC5, SMCO4, SMCR8, SMDT1, SMG5, SMG7, SMG9,
SMIM10, SMIM10L1, SMIM12, SMIM13, SMIM14, SMIM17, SMIM19, SMIM24, SMIM29, SMIM36, SMIM43, SMIM5, SMIM7, SMIM8, SMNDC1, SMO, SMOX, SMPD1, SMPD2, SMPD4, SMTN, SMTNL2, SMUG1, SMYD2, SMYD4,
SMYD5, SNAI2, SNAI3, SNAP23, SNAP47, SNAPC3, SNAPC5, SNCA, SNCAIP, SND1, SNED1, SNF8, SNPH, SNRNP200, SNRNP40, SNRNP70, SNRPA1, SNRPD2, SNTB1, SNTB2, SNTG1, SNTG2, SNX1, SNX11, SNX15,
SNX16, SNX19, SNX21, SNX24, SNX25, SNX5, SNX8, SNX9, SOAT1, SOAT2, SOCS1, SOCS3, SOCS4, SOCS6, SOCS7, SOHLH2, SORBS3, SORCS2, SORD, SORL1, SOS1, SOS2, SOX10, SOX17, SOX30,
SOX9, SP1, SP100, SP3, SP9, SPA17, SPACA1, SPACA5, SPACA6, SPACA9, SPAG1, SPAG16, SPAG17, SPAG4, SPAG6, SPAG7, SPAG9, SPATA13, SPATA18, SPATA20, SPATA22, SPATA33, SPATA6, SPATA7, SPATC1,
SPATC1L, SPATS1, SPC24, SPCS2, SPDYA, SPECC1, SPEF1, SPEF2, SPEG, SPEM1, SPG11, SPG7, SPHK1, SPHK2, SPHKAP, SPIDR, SPIN1, SPINDOC, SPINK2, SPINT1, SPINT2, SPIRE1, SPMAP1, SPMAP2, SPN,
SPNS1, SPNS2, SPNS3, SPO11, SPOCD1, SPOCK3, SPON2, SPOUT1, SPPL2A, SPPL2B, SPPL3, SPRED3, SPRTN, SPRY1, SPRY2, SPRY4, SPRYD7, SPSB2, SPSB3, SPSB4, SPTAN1, SPTB, SPTBN2, SPTBN4, SPTBN5,
SPTLC1, SPTSSA, SPTSSB, SPX, SQOR, SRA1, SRBD1, SRC, SRCIN1, SRD5A1, SRD5A2, SREBF1, SRGAP1, SRGAP3, SRL, SRM, SRP19, SRP68, SRPRA, SRPRB, SRRM1, SRRM2, SRRT, SRSF1, SRSF11,
SRSF12, SRSF2, SRSF5, SRSF7, SS18, SS18L2, SSB, SSBP2, SSBP3, SSBP4, SSC4D, SSH1, SSH2, SSH3, SSPOP, SSR1, SSR4, SSRP1, SSTR3, SSUH2, ST14, ST18, ST3GAL1, ST3GAL2, ST3GAL3,
ST3GAL4, ST6GAL1, ST6GAL2, ST6GALNAC1, ST6GALNAC2, ST6GALNAC3, ST6GALNAC4, ST6GALNAC6, ST8SIA1, ST8SIA4, ST8SIA5, ST8SIA6, STAC, STAG3, STAMBP, STARD3, STARD5, STARD6, STARD8, STARD9, STAT1, STAT5A, STAT6, STC1, STEAP1B,
STEAP2, STIL, STIM1, STIM2, STIMATE, STIMATE-MUSTN1, STIP1, STK10, STK11IP, STK16, STK24, STK25, STK26, STK31, STK32A, STK32B, STK32C, STK33, STK38L, STKLD1, STMN1, STMN3, STMN4, STMND1, STMP1,
STN1, STOX1, STOX2, STPG1, STRA6, STRADA, STRADB, STRIP2, STRN4, STX10, STX12, STX18, STX1A, STX1B, STX4, STX6, STX8, STXBP2, STXBP3, STXBP4, STXBP5, STYXL1, SUB1, SUCLA2, SUFU,
SUGCT, SUGP1, SUGP2, SULF1, SULF2, SULT6B1, SUMF1, SUN1, SUN2, SUPT20H, SUPT4H1, SUPV3L1, SUSD4, SUSD5, SUV39H1, SV2B, SV2C, SVIL, SVIP, SVOPL, SWI5, SWT1, SYBU, SYCE2, SYCP1,
SYCP3, SYK, SYMPK, SYN2, SYN3, SYNDIG1L, SYNE1, SYNGAP1, SYNGR1, SYNJ1, SYNJ2, SYNPO, SYNPO2, SYNPR, SYNRG, SYS1, SYS1-DBNDD2, SYT13, SYT14, SYT16, SYT17, SYT2, SYT3, SYT5, SYT6,
SYT7, SYTL1, SYTL2, SYVN1, SZRD1, SZT2, TAB2, TAC1, TACC2, TACC3, TACR1, TACR2, TADA2B, TADA3, TAF1D, TAF4, TAF5L, TAF7L, TAF9, TAFA2, TAFAZZIN, TAL1, TAMALIN, TANC1, TANGO2,
TAP2, TAPBP, TAPBPL, TARBP2, TARDBP, TARS1, TAS2R5, TASOR2, TATDN2, TATDN3, TAX1BP1, TBC1D1, TBC1D10A, TBC1D13, TBC1D14, TBC1D16, TBC1D17, TBC1D2B, TBC1D31, TBC1D5, TBC1D8, TBC1D9B, TBCB, TBCCD1, TBCD,
TBCK, TBK1, TBKBP1, TBL1XR1, TBL2, TBPL1, TBPL2, TBR1, TBX15, TBX2, TBX20, TBX21, TBX3, TBX4, TBX5, TBXAS1, TCAIM, TCEA2, TCEAL3, TCERG1, TCF15, TCF23, TCF25, TCF3, TCF4,
TCF7L2, TCHP, TCIRG1, TCL1A, TCL1B, TCOF1, TCP1, TCP11, TCTA, TCTN1, TCTN2, TDP1, TDP2, TDRD1, TDRD15, TDRD3, TDRD5, TDRD7, TDRKH, TEAD1, TEAD2, TEAD3, TECPR1, TECR, TEF,
TEFM, TEKT1, TEKT3, TENM2, TENM3, TENT4A, TENT4B, TENT5D, TEP1, TEPSIN, TERF2, TET2, TET3, TEX12, TEX13C, TEX26, TEX264, TEX29, TEX38, TEX55, TF, TFAP2A, TFAP2C, TFAP4, TFB2M,
TFCP2L1, TFDP1, TFDP3, TFE3, TFEB, TFIP11, TFPI2, TGFB2, TGFBR1, TGFBR3, TGFBRAP1, TGIF1, TGM2, TGS1, THAP12, THAP3, THAP5, THAP8, THBS1, THBS2, THBS4, THEM4, THOP1, THPO, THSD1,
THSD4, THTPA, THUMPD2, THY1, TIAL1, TIAM1, TIE1, TIFA, TIGAR, TIGD1, TIGD4, TIGD6, TIGD7, TIMCC, TIMM21, TIMM44, TIMM50, TIMM8A, TIMP1, TIMP2, TIMP3, TINAGL1, TIPARP, TIPRL, TIRAP,
TJP1, TJP2, TK1, TK2, TKFC, TKT, TKTL2, TLCD1, TLCD2, TLCD4, TLCD4-RWDD3, TLE2, TLE3, TLE4, TLE5, TLE6, TLK2, TLL1, TLL2, TLN1, TLN2, TLR3, TLR5, TLX2, TLX3,
TM2D2, TM6SF2, TM7SF3, TMBIM1, TMBIM4, TMC4, TMC5, TMC6, TMC8, TMCC1, TMCC2, TMCO1, TMCO4, TMED1, TMED3, TMED9, TMEM101, TMEM107, TMEM108, TMEM109, TMEM11, TMEM114, TMEM119, TMEM121, TMEM123,
TMEM126A, TMEM128, TMEM129, TMEM130, TMEM131, TMEM131L, TMEM132A, TMEM132D, TMEM132E, TMEM138, TMEM14A, TMEM14C, TMEM154, TMEM163, TMEM169, TMEM170B, TMEM171, TMEM175, TMEM176A, TMEM176B, TMEM177, TMEM178B, TMEM179B, TMEM182, TMEM184B,
TMEM186, TMEM187, TMEM192, TMEM198, TMEM200C, TMEM201, TMEM208, TMEM213, TMEM214, TMEM216, TMEM217, TMEM219, TMEM220, TMEM223, TMEM229A, TMEM231, TMEM232, TMEM233, TMEM234, TMEM243, TMEM247, TMEM248, TMEM25, TMEM250, TMEM255A,
TMEM255B, TMEM258, TMEM26, TMEM260, TMEM263, TMEM265, TMEM266, TMEM267, TMEM268, TMEM33, TMEM39A, TMEM41A, TMEM42, TMEM43, TMEM44, TMEM45A, TMEM50A, TMEM51, TMEM59L, TMEM61, TMEM62, TMEM63A, TMEM63B, TMEM63C, TMEM64,
TMEM65, TMEM67, TMEM68, TMEM70, TMEM72, TMEM74, TMEM79, TMEM80, TMEM89, TMEM8B, TMEM9, TMEM91, TMEM92, TMEM94, TMEM95, TMEM97, TMF1, TMIE, TMOD2, TMOD4, TMPRSS12, TMPRSS5, TMPRSS9, TMTC4, TMX2,
TMX3, TMX4, TNC, TNFAIP1, TNFAIP2, TNFAIP8, TNFRSF10C, TNFRSF11B, TNFRSF12A, TNFRSF19, TNFRSF1A, TNFSF11, TNFSF12, TNFSF13, TNFSF13B, TNIK, TNIP1, TNIP2, TNK1, TNK2, TNNC2, TNNT2, TNNT3, TNPO1, TNPO2,
TNRC18, TNRC6A, TNRC6B, TNRC6C, TNS1, TNS2, TNS3, TNXB, TOB2, TOE1, TOGARAM2, TOM1, TOM1L1, TOMM22, TOP1MT, TOP2A, TOP3A, TOPBP1, TOR1AIP1, TOR1B, TOR2A, TOX3, TP53, TP53BP1, TP53I11,
TP53I3, TPCN2, TPD52, TPD52L1, TPK1, TPM1, TPM4, TPO, TPRA1, TPRG1L, TPRN, TPST2, TRA2B, TRABD2B, TRADD, TRAF2, TRAF3, TRAIP, TRAK1, TRAK2, TRAM1, TRAM1L1, TRAM2, TRAP1, TRAPPC12,
TRAPPC13, TRAPPC14, TRAPPC2L, TRAPPC3, TRAPPC4, TRAPPC9, TRDMT1, TREH, TREX1, TRH, TRHDE, TRIAP1, TRIM14, TRIM17, TRIM2, TRIM23, TRIM24, TRIM26, TRIM3, TRIM32, TRIM35, TRIM36, TRIM39, TRIM41, TRIM44,
TRIM45, TRIM46, TRIM5, TRIM50, TRIM52, TRIM56, TRIM58, TRIM59, TRIM60, TRIM61, TRIM65, TRIML2, TRIO, TRIOBP, TRIP10, TRIT1, TRMT10B, TRMT112, TRMT44, TRMT6, TRMT61B, TRNAU1AP, TRPA1, TRPC4, TRPC4AP,
TRPC5, TRPM1, TRPM3, TRPM4, TRPV1, TRPV2, TRPV4, TRPV6, TRUB1, TRUB2, TSC22D3, TSEN2, TSEN34, TSEN54, TSG101, TSGA10, TSHR, TSHZ2, TSHZ3, TSKS, TSLIG2, TSLP, TSN, TSNARE1, TSNAXIP1,
TSPAN10, TSPAN11, TSPAN14, TSPAN15, TSPAN17, TSPAN18, TSPAN3, TSPAN32, TSPAN5, TSPAN9, TSPEAR, TSPO, TSPOAP1, TSPYL2, TSR2, TSSK1B, TSSK2, TSTD2, TSTD3P, TTBK1, TTBK2, TTC12, TTC14, TTC16, TTC22,
TTC23, TTC23L, TTC24, TTC28, TTC33, TTC39A, TTC39B, TTC4, TTC6, TTC8, TTF2, TTI1, TTI2, TTL, TTLL1, TTLL12, TTLL13, TTLL3, TTLL4, TTLL6, TTLL7, TTLL9, TTPA, TTPAL, TTYH1,
TTYH2, TTYH3, TUB, TUBA1C, TUBA3C, TUBB, TUBB4B, TUBB8, TUBD1, TUBG1, TUBG2, TUBGCP6, TUFM, TULP1, TULP3, TUSC1, TUSC2, TUT4, TVP23A, TWSG1, TXN2, TXNDC12, TXNDC15, TXNDC5, TXNIP,
TXNL1, TXNL4A, TXNRD3, TYK2, TYMS, TYW5, TZMP1, U2AF2, UACA, UAP1, UAP1L1, UBA5, UBA6, UBAC1, UBALD2, UBAP1, UBAP1L, UBE2A, UBE2B, UBE2C, UBE2D3, UBE2E1, UBE2F, UBE2H, UBE2I,
UBE2L5, UBE2O, UBE2Q1, UBE2Q2, UBE2U, UBE2W, UBE3A, UBE3B, UBE3D, UBE4B, UBFD1, UBIAD1, UBL5, UBL7, UBN1, UBQLN4, UBR3, UBR4, UBTF, UBXN1, UBXN11, UBXN2B, UBXN6, UBXN8, UCHL3,
UCHL5, UCK1, UCP1, UCP2, UEVLD, UFD1, UFL1, UFSP1, UGDH, UGP2, UGT1A1, UGT1A5, UGT3A1, UGT3A2, UGT8, UHMK1, UIMC1, ULK1, ULK3, ULK4, UMAD1, UMODL1, UNC119, UNC119B, UNC13A,
UNC13B, UNC13D, UNC45A, UNC50, UNC5A, UNC5D, UNC79, UNC80, UNG, UNK, UNKL, UPB1, UPF1, UPK1A, UPK3A, UPP2, UQCC5, UQCC6, UQCRC1, UQCRH, URB1, URB2, URGCP, URGCP-MRPS24, UROS,
USF1, USH1C, USHBP1, USO1, USP1, USP10, USP14, USP15, USP19, USP2, USP20, USP21, USP29, USP30, USP31, USP32, USP35, USP36, USP37, USP38, USP39, USP4, USP40, USP43, USP44,
USP47, USP54, USP7, USP8, USPL1, UTRN, UTS2B, UVRAG, UVSSA, VAC14, VAMP4, VAMP8, VANGL2, VARS1, VASP, VAV1, VAV3, VAX1, VCAN, VCF1, VDR, VEGFB, VEGFC, VEPH1, VEZT,
VGF, VGLL3, VHL, VILL, VIPAS39, VIPR1, VIPR2, VKORC1, VMA12, VMA22, VMAC, VMO1, VOPP1, VPS13B, VPS26B, VPS26C, VPS29, VPS33A, VPS35L, VPS36, VPS37C, VPS39, VPS45, VPS4A, VPS51,
VPS54, VPS8, VPS9D1, VRK2, VRK3, VRTN, VSIG10, VSIG10L, VSIG2, VSIG8, VSNL1, VSTM2A, VSTM4, VSTM5, VSX1, VTI1A, VWCE, VWDE, VWF, WAPL, WARS1, WAS, WASF3, WASHC2A, WASHC2C,
WASHC5, WBP1, WBP2, WBP4, WDCP, WDFY4, WDHD1, WDR1, WDR12, WDR13, WDR17, WDR20, WDR25, WDR26, WDR27, WDR3, WDR31, WDR33, WDR35, WDR41, WDR43, WDR47, WDR48, WDR5, WDR53,
WDR59, WDR62, WDR7, WDR72, WDR77, WDR81, WDR83, WDR83OS, WDR86, WDR89, WDSUB1, WFDC2, WFDC3, WFS1, WHR1, WIF1, WIPI2, WIZ, WLS, WNK2, WNK3, WNK4, WNT10B, WNT2, WNT4,
WNT5A, WNT5B, WNT7A, WNT9B, WRAP73, WSB2, WSCD1, WSCD2, WT1, WTAP, WWC1, WWP2, WWTR1, XKR4, XKR5, XKR7, XKR8, XPA, XPO5, XRCC3, XRN1, XRN2, XRRA1, XTBD1, XXYLT1,
XYLT2, YAF2, YBEY, YBX1, YBX2, YEATS4, YIF1A, YIF1B, YIPF1, YIPF4, YJU2B, YKT6, YOD1, YTHDC1, YTHDC2, YWHAZ, YY1, ZAP70, ZAR1, ZBBX, ZBED10P, ZBED11, ZBED5, ZBED6, ZBED8L,
ZBTB1, ZBTB10, ZBTB14, ZBTB20, ZBTB32, ZBTB34, ZBTB35, ZBTB37, ZBTB38, ZBTB4, ZBTB40, ZBTB41, ZBTB44, ZBTB46, ZBTB47, ZBTB49, ZBTB7C, ZBTB8A, ZBTB9, ZC2HC1A, ZC2HC1C, ZC3H10, ZC3H11A, ZC3H12A, ZC3H12D,
ZC3H18, ZC3H3, ZC3H4, ZC4H2, ZCCHC17, ZCCHC18, ZCCHC2, ZCCHC4, ZCCHC8, ZDHHC1, ZDHHC11, ZDHHC12, ZDHHC14, ZDHHC16, ZDHHC17, ZDHHC23, ZDHHC24, ZDHHC3, ZDHHC5, ZDHHC6, ZDHHC7, ZDHHC9, ZEB2, ZFAND1, ZFAND2B,
ZFAND4, ZFAND5, ZFAT, ZFHX2, ZFHX4, ZFP1, ZFP14, ZFP28, ZFP30, ZFP36L1, ZFP37, ZFP57, ZFP62, ZFP64, ZFP69B, ZFP82, ZFP90, ZFPL1, ZFR2, ZFTRAF1, ZFYVE21, ZFYVE9, ZGPAT, ZHX1, ZHX2,
ZHX3, ZIC1, ZIC2, ZIC5, ZKSCAN1, ZKSCAN7, ZMAT3, ZMAT4, ZMIZ2, ZMYM2, ZMYM4, ZMYM6, ZMYND10, ZMYND8, ZNF100, ZNF106, ZNF114, ZNF12, ZNF132, ZNF140, ZNF143, ZNF148, ZNF16, ZNF160, ZNF174,
ZNF177, ZNF180, ZNF181, ZNF195, ZNF2, ZNF200, ZNF202, ZNF205, ZNF212, ZNF213, ZNF214, ZNF219, ZNF227, ZNF229, ZNF23, ZNF232, ZNF234, ZNF236, ZNF24, ZNF248, ZNF256, ZNF260, ZNF263, ZNF266, ZNF267,
ZNF273, ZNF274, ZNF276, ZNF280B, ZNF283, ZNF285, ZNF287, ZNF292, ZNF296, ZNF30, ZNF300, ZNF302, ZNF311, ZNF318, ZNF324B, ZNF326, ZNF329, ZNF334, ZNF343, ZNF345, ZNF346, ZNF347, ZNF354C, ZNF362, ZNF382,
ZNF384, ZNF385A, ZNF385C, ZNF385D, ZNF395, ZNF397, ZNF407, ZNF410, ZNF418, ZNF419, ZNF420, ZNF423, ZNF426, ZNF428, ZNF432, ZNF436, ZNF439, ZNF444, ZNF445, ZNF449, ZNF454, ZNF460, ZNF470, ZNF471, ZNF473,
ZNF483, ZNF487, ZNF490, ZNF496, ZNF497, ZNF500, ZNF501, ZNF502, ZNF503, ZNF512B, ZNF513, ZNF514, ZNF516, ZNF518A, ZNF521, ZNF524, ZNF527, ZNF528, ZNF529, ZNF536, ZNF540, ZNF546, ZNF550, ZNF555, ZNF558,
ZNF565, ZNF568, ZNF569, ZNF570, ZNF573, ZNF575, ZNF577, ZNF578, ZNF581, ZNF582, ZNF583, ZNF587B, ZNF589, ZNF594, ZNF605, ZNF607, ZNF609, ZNF611, ZNF614, ZNF619, ZNF624, ZNF638, ZNF641, ZNF644, ZNF652,
ZNF653, ZNF654, ZNF655, ZNF660, ZNF662, ZNF664, ZNF667, ZNF677, ZNF682, ZNF683, ZNF687, ZNF692, ZNF696, ZNF697, ZNF699, ZNF704, ZNF707, ZNF709, ZNF71, ZNF710, ZNF717, ZNF721, ZNF732, ZNF746, ZNF75D,
ZNF76, ZNF764, ZNF77, ZNF770, ZNF773, ZNF774, ZNF775, ZNF778, ZNF780B, ZNF781, ZNF782, ZNF785, ZNF786, ZNF790, ZNF799, ZNF800, ZNF805, ZNF813, ZNF814, ZNF829, ZNF83, ZNF836, ZNF839, ZNF846, ZNF850,
ZNF875, ZNF879, ZNF90, ZNF98, ZNFX1, ZNHIT3, ZNRF1, ZP1, ZPBP, ZPBP2, ZPR1, ZRANB3, ZSCAN12, ZSCAN18, ZSCAN2, ZSCAN25, ZSCAN32, ZSCAN5A, ZSWIM2, ZSWIM4, ZSWIM6, ZSWIM7, ZSWIM8, ZSWIM9, ZYG11B,
ZYX, ZZEF1, ZZZ3
